Organism: Aspergillus nidulans FGSC A4
Source: Gene Ontology annotations
Aspect: biological process
Evidence codes: IEA electronic annotation

Genes annotated directly (1):
- ANIA_01635 (putative mRNA splicing protein (Prp39)): involved in, IEA

GO term: siRNA-mediated pericentric heterochromatin formation
The formation of pericentric heterochromatin by a process mediated by a small interfering RNA (siRNA).
Identifier: GO:0140727
Synonyms: RNAi-mediated heterochromatin assembly at centromere; siRNA dependent pericentric heterochromatin assembly; siRNA-dependent pericentric heterochromatin assembly; siRNA-dependent pericentric heterochromatin formation
Parent terms: is a pericentric heterochromatin formation; is a siRNA-mediated heterochromatin formation
